GO term: CHRAC
Species: Bos taurus
Database: Gene Ontology annotations
Description: An ISWI complex that contains an ATPase subunit of the ISWI family (SNF2H in mammals, Isw2 in S. cerevisiae), an ACF1 homolog, and additional small histone fold subunits (generally two of these, but Xenopus has only one and some additional non-conserved subunits). CHRAC plays roles in the regulation of RNA polymerase II transcription and in DNA replication and repair.
Identifier: GO:0008623
Synonyms: chromatin accessibility complex
Parent terms: is a ISWI-type complex
Aspect: cellular component
Evidence codes: IBA biological aspect of ancestor

Genes annotated directly (1):
- POLE3 (DNA polymerase epsilon 3, accessory subunit): part of, IBA
